ductus
Homo sapiens, Harmonizome dataset GeneRIF Biological Term Annotations

Set type: biological term
Association: gene-biological term associations from literature-supported statements describing functions of genes
Measurement: association by literature curation

Genes (18):
- CYP2C8 (cytochrome P450 family 2 subfamily C member 8)
- CYP2C9 (cytochrome P450 family 2 subfamily C member 9)
- DNM1L (dynamin 1L)
- FABP3 (fatty acid binding protein 3)
- KCNA5 (potassium voltage-gated channel subfamily A member 5)
- KCNB1 (potassium voltage-gated channel subfamily B member 1)
- LCN2 (lipocalin 2)
- LMNA (lamin A/C)
- MTHFR (methylenetetrahydrofolate reductase)
- MYH11 (myosin heavy chain 11)
- NFATC1 (nuclear factor of activated T cells 1)
- NPPA (natriuretic peptide A)
- NPPB (natriuretic peptide B)
- PTGER2 (prostaglandin E receptor 2)
- PTGER4 (prostaglandin E receptor 4)
- PTGS1 (prostaglandin-endoperoxide synthase 1)
- SPP1 (secreted phosphoprotein 1)
- TFAP2B (transcription factor AP-2 beta)
